DRG2
Homo sapiens, miEAA, NPInter precursor

microRNAs (3):
hsa-mir-107, hsa-mir-24-1, hsa-mir-6838
